CDKL3 (cyclin dependent kinase like 3)
Homo sapiens, KEA3, BioGRID 2021 library

Content: binding partners from BioGRID

Interacting proteins (36):
APP, ATG4A, CDK6, CYSRT1, DISC1, DNAAF6, FXR1, FXR2, GGA1, GOLGA2, HNRNPH1, HSPA8, IKZF1, KANK2, KASH5, KRAS, KRTAP10-9, LRP2BP, LRRK2, LZTS2, MCC, MDFI, MTUS2, PICK1, PIH1D2,
RABEP1, SNRNP70, SRPK1, STAMBP, TRIM27, TRIM37, TTF2, ZBTB14, ZBTB43, ZBTB8A, ZRANB1
